exopeptidase activity
Homo sapiens, Harmonizome dataset GO Molecular Function Annotations 2025

Catalysis of the hydrolysis of a peptide bond not more than three residues from the N- or C-terminus of a polypeptide chain, in a reaction that requires a free N-terminal amino group, C-terminal carboxyl group or both. (Gene Ontology, GO_0008238)

Link: http://amigo.geneontology.org/amigo/term/GO:0008238
Set type: molecular function
Association: gene-molecular function associations from curated gene annotations
Measurement: association by literature curation

Genes (54):
- ACE (angiotensin I converting enzyme)
- ACE2 (angiotensin converting enzyme 2)
- ANPEP (alanyl aminopeptidase, membrane)
- ATG4D (autophagy related 4D cysteine peptidase)
- BLMH (bleomycin hydrolase)
- CNDP1 (carnosine dipeptidase 1)
- CNDP2 (carnosine dipeptidase 2)
- CPA2 (carboxypeptidase A2)
- CPB1 (carboxypeptidase B1)
- CPE (carboxypeptidase E)
- CPM (carboxypeptidase M)
- CTSA (cathepsin A)
- CTSH (cathepsin H)
- CTSZ (cathepsin Z)
- DPEP1 (dipeptidase 1)
- DPEP2 (dipeptidase 2)
- DPEP3 (dipeptidase 3)
- DPP10 (dipeptidyl peptidase like 10)
- DPP3 (dipeptidyl peptidase 3)
- DPP4 (dipeptidyl peptidase 4)
- DPP6 (dipeptidyl peptidase like 6)
- DPP7 (dipeptidyl peptidase 7)
- DPP8 (dipeptidyl peptidase 8)
- DPP9 (dipeptidyl peptidase 9)
- ENPEP (glutamyl aminopeptidase)
- ERAP1 (endoplasmic reticulum aminopeptidase 1)
- ERAP2 (endoplasmic reticulum aminopeptidase 2)
- FOLH1 (folate hydrolase 1)
- GGH (gamma-glutamyl hydrolase)
- GLMN (glomulin)
- JMJD7 (jumonji domain containing 7)
- KDM8 (lysine demethylase 8 (putative))
- LAP3 (leucine aminopeptidase 3)
- LNPEP (leucyl and cystinyl aminopeptidase)
- LTA4H (leukotriene A4 hydrolase)
- METAP1 (methionyl aminopeptidase 1)
- METAP1D (methionyl aminopeptidase type 1D, mitochondrial)
- METAP2 (methionyl aminopeptidase 2)
- MMP12 (matrix metallopeptidase 12)
- NAALAD2 (N-acetylated alpha-linked acidic dipeptidase 2)
- NAALADL1 (N-acetylated alpha-linked acidic dipeptidase like 1)
- NPEPPS (aminopeptidase puromycin sensitive)
- NUDT16 (nudix hydrolase 16)
- PM20D2 (peptidase M20 domain containing 2)
- PRCP (prolylcarboxypeptidase)
- PRSS16 (serine protease 16)
- RCE1 (Ras converting CAAX endopeptidase 1)
- RNPEP (arginyl aminopeptidase)
- TPP2 (tripeptidyl peptidase 2)
- TRHDE (thyrotropin releasing hormone degrading enzyme)
- XPNPEP1 (X-prolyl aminopeptidase 1)
- XPNPEP2 (X-prolyl aminopeptidase 2)
- XPNPEP3 (X-prolyl aminopeptidase 3)
- ZMPSTE24 (zinc metallopeptidase STE24)
